# MHC class II receptor activity

Organism: Sus scrofa
Source: Gene Ontology annotations
Aspect: molecular function
Evidence codes: IEA electronic annotation

Combining with an MHC class II protein complex and transmitting the signal from one side of the membrane to the other to initiate a change in cell activity.

Genes annotated directly (3):
- CD247 (CD247 molecule): contributes to, IEA
- CD3D (CD3 delta subunit of T-cell receptor complex): contributes to, IEA
- CD3E (CD3 epsilon subunit of T-cell receptor complex): contributes to, IEA

Identifier: GO:0032395
Parent terms: is a transmembrane signaling receptor activity; is a immune receptor activity
